Organism: Gallus gallus
Source: Gene Ontology annotations
Aspect: biological process
Evidence codes: IEA electronic annotation

Genes annotated directly (2):
- KIF21A (kinesin family member 21A): involved in, IEA
- MYCBP2 (MYC binding protein 2, E3 ubiquitin protein ligase): involved in, IEA

Further genes annotated to more specific terms (4):
ATOH7, NELL2, POU4F2, SLIT2

GO term: regulation of axon guidance
Any process that modulates the frequency, rate or extent of axon guidance.
Identifier: GO:1902667
Synonyms: regulation of axon pathfinding
Parent terms: is a regulation of neuron projection development; is a regulation of chemotaxis
Regulates: regulates axon guidance
Child terms with annotated genes: regulation of retinal ganglion cell axon guidance (4); negative regulation of axon guidance (2); positive regulation of axon guidance (1)
